Disease: appendicitis
Species: Rattus norvegicus
Database: Rat Genome Database disease ontology annotations
Description: An appendix disease that involves inflammation and infection of the appendix caused by the blockage of the lumen with a small, hard piece of stool, a foreign body or worms. Mucus backs up in the appendiceal lumen, causing bacteria that live inside the appendix to multiply. The infection has symptom pain, in the upper abdomen initially and later in the lower abdomen, has symptom nausea, has symptom vomiting and has symptom fever.
Identifier: DOID:8337
Synonyms: acute appendicitis; acute appendicitis with generalized peritonitis; acute appendicitis with peritoneal abscess; Perforated Appendicitis; ruptured appendicitis
Parent terms: is a gastroenteritis; is a appendix disease; is a Intraabdominal Infections
Evidence codes: ISO sequence orthology

Genes annotated directly (5):
- F2 (coagulation factor II, thrombin): ISO PMID:21663567
- Ifng (interferon gamma): ISO from CTD PMID:16367942
- Il10 (interleukin 10): ISO from CTD PMID:16367942
- Plau (plasminogen activator, urokinase): ISO PMID:19153874
- Ret (ret proto-oncogene): ISO from ClinVar PMID:11230481
